# bone cancer cell

Organism: Homo sapiens
Source: Harmonizome dataset TISSUES Text-mining Tissue Protein Expression Evidence Scores
Set type: tissue
Association: protein-tissue associations from automated text-mining of biomedical literature
Measurement: association by text-mining

Cancer cell of the skeleton. Cancers that begin in bone are rare but it is not unusual for cancers to spread (metastasize) to bone from other parts of the body. This is not called bone cancer, but is named for the organ or tissue in which the cancer begins. (BRENDA Tissue and Enzyme Source Ontology, BTO_0000372)

Genes (1644):
PTH, EWSR1, MMP2, FLI1, MMP9, TP53, PTHLH, FN1, G3BP1, CASP3, BGLAP, MMP14, ALPL, ALPG, ALPP, AKT1, PLG, JUN, BAX, TNF, PLAU, TIMP2, SS18, SEBOX, MMP1,
TGFB1, IGF1, TIA1, MMP13, RHD, TIMP1, VDR, IL1B, SEMG1, ANXA5, MDM2, IGF1R, CDKN1A, RUNX2, CCND1, HRAS, PARP1, FOS, IL6, TNFSF10, ADCY2, GJA1, SPP1, TSPO, PABPC1,
MMP7, FGF2, SRC, BCL2L1, MAPK8, BMP2, CASP9, MTOR, H2AX, CASP8, VEGFA, YBX1, PON2, IL1A, HDAC9, ABCB1, TNFRSF11B, HSPA4, RECK, POLR3F, PTGS2, BIRC5, RB1, STAT3, EIF2S1,
NFKBIA, CD44, PTH1R, RAC3, RAC1, MCRIP2, RTN4R, CDKN2A, TDRD3, CDK2, CDK4, NOS2, ACP3, ABCA1, SSX1, FURIN, FASLG, NGF, HIF1A, ITGA2, IGFBP5, FUS, CALCA, EGFR, FLNA,
INS, COPB2, SOD2, BCCIP, IGFBP3, ELAVL1, STAT1, TFPI2, STX18, NR3C1, BECN1, KRAS, CHRNA4, CREB1, XRN1, SERPINE1, PTCD3, SCARB1, TMEM161A, EIF4E, CD99, VCL, DCP1A, EGR1, DNAH8,
LAMP1, SERPINE2, DHFR, SPARC, ESR1, MMP3, FGF1, CAT, DCN, ALB, CARD17P, JAK1, PLAT, DNTT, CALM2, CALM3, IFNA1, CALM1, RBM42, HSP90AA1, LPL, SP7, LOX, NRAS, MAP3K5,
PHEX, IL2, CDH2, CCN1, ZHX2, RASA1, RTN4RL2, TOP1, APOE, SDC2, GDNF, XIAP, LDLR, TF, TNC, RB1CC1, ATM, ROCK1, USP10, MMP10, SCG3, CDC42, CCNB1, DECR1, JAK2,
ACAN, SLC40A1, ZNF395, RDM1, ADAMTS4, GLB1, RAD51, MPZL1, CTSB, IGF2, IBSP, TMBIM6, NMB, SOST, ACTG1, H3-7, GPI, ICAM1, SUGT1, H3-3B, H3-3A, SGCD, BMP1, TNFSF11, DCP2,
RAB6C, MAPK3, PCNA, TRIM44, SLC1A1, BMP7, CD9, IGFBP6, COL13A1, ITGA11, PDGFB, HLA-B, MATN3, POLI, FAAH, IGFBP4, ADAMTS3, ADAMTS9, HPRT1, ANPEP, CHEK1, HAS2, EIF2AK3, ZNF43, GLUL,
CXCL12, EZR, INSR, GNRH2, BGN, P2RY2, MYOD1, CDK1, CDK6, DDX6, PROM1, GLI2, H4C3, H4C2, H4C1, H4C6, H4C5, H4C4, H4C12, H4C11, H4C9, H4C8, H4C15, H4C14, H4C13,
PLK1, H4C16, KNG1, CENPC, CD4, S100A4, TXN, AMFR, ROCK1P1, HPSE, FGF23, MET, PLA2G1B, SP1, CSN1S1, TIAL1, SSX4, SSX4B, POT1, MYC, PSMC6, PTCD1, CAV1, GFAP, TYMS,
VAMP4, ACTB, CDH1, SH2D1B, WDR48, IRF1, H2BC26, H2BC18, MAGEB18, COL1A2, H2BC9, H2BC5, PPARG, MYO5A, GSTA1, TCF25, UPF2, H2BC1, NGFR, LAMTOR1, ARPC1A, NLE1, CCN2, LPA, ETV4,
CSF2, CIITA, GSTA2, SPATA13, SH3D19, SOX9, GHR, CD36, SCARB2, H2BC7, H2BC4, TARDBP, OPRM1, MAPK14, NUCLEOLIN, CXCL6, TLR4, GSTA3, HPX, TGFB2, ENDOG, GSTA4, CCN3, MIR145, FZD10,
PRKDC, TYK2, CENPV, LSM14A, ETV1, JUP, F3, GSTM4, FADD, MYOG, PTEN, COL1A1, IFNB1, PPP1R15A, RNASEH2A, ERN1, CNR1, GPR176, ARHGAP31, DDX19B, THBS1, ATG7, NACA3P, HMGB1, TOMM34,
ZNF384, ESR2, PTPN3, MMP16, EDNRA, TIMP3, NMBR, PTGDS, ESS2, STAT2, MAG, KLRK1, DRAM1, DKK1, BMP3, HEY1, TNFRSF10B, ATG5, MTBP, RAD52, BCL2, LTBP3, TFRC, EIF4G1, POM121L7P,
HMGN5, ADAM12, GLI1, ALOX5, TUBA1A, BCL2L11, SSPN, FKBP7, FKBP9, HDAC1, LSM14B, OSM, ARHGAP27, USP1, GATD3, SAMD4A, ITGBL1, IGHV3-30, FKBP6, PHC3, P2RX7, ANXA2, TFAP4, HAMP, PAX3,
HSPA1A, SLC1A3, BMI1, FKBP3, GNA11, TERT, OS9, COL2A1, ADAMTS5, ADRB1, SIRT1, SERPINB2, CCL2, AP2A1, ELANE, CEL, PXN, VCAN, RGS2, CXCR4, DMD, AXIN2, ATF2, HMOX1, YY1,
FLT1, DDIT3, CXCL8, CDO1, ID2, CTSD, AP2B1, FTH1, PLOD3, HSP90B1, HGF, NPTX2, FGFR2, CNP, HDAC4, CTRL, TNFRSF10A, IL4, AFAP1L1, MRC1, COL24A1, CGB7, IGFBP1, CGB5, MSN,
FTL, SYF2, EDNRB, TLE1, MBD3, AURKB, AIFM1, EDN1, MBTPS1, DNM2, PRR11, MCRS1, CAPRIN1, KCMF1, GNA15, ISG20, MAPK9, VCP, S100B, MYEF2, CGB3, EIF2AK4, CGB8, DYRK1B, AXL,
WNT5A, ECT2, SEC14L1, ITGA6, CALCR, FBLN5, APOB, MAPT, LRP5, ILK, IL18, CTSS, ETS1, LAMC1, WASF1, RASD1, PTGS1, CASP7, SLC25A16, FDPS, NIBAN2, ENO2, FGFR1, TIAM1, CCR1,
TBX1, PENK, COL11A2, CA9, RHPN1, FKBP10, WEE1, PON1, APAF1, CLTCL1, BMP4, KLHL25, TNFRSF1A, TH, IMPDH2, LGALS3, RAP1A, CHERP, TLR3, SLC52A2, MMP17, FOSL1, TSPAN4, F2R, ABCC3,
IKBKB, STX6, ARFIP1, SQSTM1, GRP, OGN, SDHAF2, TSPAN1, HSF1, ERBB2, P2RY12, HSPA9, ECD, USF1, IL10, P4HB, TMSB4X, MED31, GPX4, ENO1, FBXO9, EIF3CL, WRN, LIG3, HDAC6,
GAPDH, CCL8, LOXL3, B3GAT1, GDF2, ARSG, PANX2, GPX1, DNMT3B, COL11A2P1, DBH, CDKN1B, PDCD5, CHRNA1, ODC1, LUM, ING2, WRAP53, F2, VSIR, RAC2, SDC1, SLC29A2, GPX5, CCKBR,
COPS3, ATIC, RDX, APOA1, RNASEL, BIRC3, NOTCH1, CASC3, NABP2, CD226, CD34, PLA2G2A, ATF4, SLC1A2, TMOD4, GLMP, AKAP12, FKBP2, LPAR5, CALR, AKT2, NCAM1, HDAC11, TRIO, LTBP2,
GADD45A, RAD51C, ROCK2, AP3M2, HMGA2, LIPI, IRS1, PANX1, CENPB, ADAMTS1, EIF4EBP1, POR, PDGFRB, BDNF, SMPD2, WNT3A, KCNN1, PPARA, CCND3, LIG4, SCG2, MGAM, LRRN3, GSR, RPSA,
MBOAT2, HAS1, LAMB2, GYG2, FPGS, CCL13, CRYAB, ITGAM, THY1, RPS6KA1, KCNN2, APOL6, B3GNT6, IFIT1, AGER, TMPRSS15, SGCA, COL18A1, RIGI, UTRN, MRM2, FTSJ1, HNF4A, MX2, TKTL1,
SYNCRIP, GCH1, SLC2A1, KDM1A, ZBP1, CAV2, COMP, ABCG1, PRRC2A, TYRO3, ULK3, BTN3A3, RPL26L1, ZNF253, PGK1, PDE7B, SORT1, SSTR2, EDN3, CTSL, SDC4, KANK2, ATF6, ABCD3, KCNN3,
ADRB2, DHX36, LHFPL6, FTSJ3, CASP6, EEF2, CANX, NANOG, NES, MTMR12, MVP, GAK, PNPLA4, E2F1, CHST11, GRIN3B, ASRGL1, RPS16, XRCC6, HGS, MFN1, PTBP2, ANTXR1, G3BP2, GAS1,
HSPD1, HPD, ARHGAP25, ERMN, GSTT2, CSF1R, NID1, DDX42, CYP20A1, MAP4, SERPINB10, WNT1, ING3, ASNS, LAMC2, SRSF1, ITGB1, CCNG1, CCR5, ZMYM3, GSTT2B, TGFB3, THBS3, TAT, EIF3C,
ADAMTSL1, MSC, DYNLRB1, DCK, NR0B1, TGM2, TUG1, KAT5, RELA, EZH2, PGAM5, RUNX1, DUX4L6, PIEZO1, PRDX5, TAGLN, SRP9P1, SRP9, PTPN11, HBA1, ITGA4, LGALS4, JDP2, NFIC, EPHA2,
ANGPTL2, CCN4, LYN, PHLDA2, FGFRL1, STAG2, RPS3, GUSB, ITGA3, ACTA1, MPO, CREBBP, MTF1, DUX4L8, DOK2, SLC11A2, BTN3A2, ABCG2, CD63, MIR183, VCAM1, ERVW-1, CPE, ITGAV, CDON,
LYZ, HBA2, SNHG12, SNIP1, MTAP, CHRNE, MIR190A, AGO2, SKP2, KEAP1, CSK, KIF5B, NPR1, NDRG1, LIX1, DVL3, MAGEA10, CD55, CD248, TOMM20, CREB5, SMAD2, GPC3, MGP, PTBP1,
BMP5, GAGE1, IFNG, UNC50, TKTL2, ENAH, CD80, RAB27A, MSTN, MMRN2, EIF2AK1, KDM4D, GUCY2C, THRA, MME, MPG, TRPV1, MAP2, TLR9, CCL15, DAXX, MYD88, XAGE1B, PTCH1, NFIB,
P3H2, SERPINH1, DNASE1, MUSK, MYBL2, RPS6, GAB1, SMUG1, SSX3, TLR2, PTS, WIZ, RUNX3, CENPS, PBK, NFIA, VWF, CCL3, C19orf48P, HSPA1B, PRMT1, NME1, ZYX, SST, DSG2,
HAT1, MMS19, OSR2, SPATS2L, RALA, THRSP, ERG, HHAT, C8A, PGR, ADRA1B, E2F4, MIR93, TERF1, SLC10A6, MDM4, PDGFC, LDB3, SLC25A37, TNK2, SIM1, FZD1, HRH1, AR, APLP2,
ADORA1, CREBZF, PLCD4, GJC1, SLC10A3, PAX7, RGS8, CD177, IFI16, SLC10A4, SKP1, LRRC17, XYLT1, ARID3A, RASSF3, RPA2, SSBP1, NOG, CUL1, MED19, MIR17, PIGF, PDZD4, SFRP1, SHOX,
RPS5, TRIM24, MSX2, PRKN, SSTR5, MICB, PML, TMEM243, BCKDHB, CDC25C, FBN1, TNFAIP1, NF1, PCCA, BBC3, CAMK2N1, PRPS1L1, PLPP2, ARID4A, WDR20, GGH, MIR32, TFAP2A, WT1, SINHCAF,
RBL2, RLIM, MED14, SERPINB1, ERLEC1, MYF6, HBEGF, BAIAP2L1, PRPS1, MGAT5, JUND, RAPSN, ARHGAP28, MAP1LC3B, CDC25A, APRT, PTK7, IL11, STOML2, LAMA4, TP53AIP1, RAD17, RRAS2, MLNR, UBE2M,
LAMB3, KAT2B, SKA2, CDC34, ATRIP, EPHA3, MMRN1, MED4, MIR31, EDEM3, ADGRE5, MAP2K1, CDC25B, PLK2, CTSK, ITGA7, ACOT1, HMOX2, GYG1, PRMT6, CLU, SRPX, TNFRSF10C, EEF1A1P6, EAPP,
CENPA, SFRP5, CCR3, MAP1LC3C, PLD2, PAWR, TEN1, SLCO5A1, FASN, ZNF668, IFITM5, TES, CLSPN, LPAR3, RASSF5, ATP6V0B, BMP6, MRE11, MIR130B, RPL23, BUB1B, HAS3, RPL7P32, RPL26, CDC20,
LOXL4, PLCB1, FAXDC2, COL11A1, TMSB15A, KCNA5, IGFBP2, MIR133B, NOTCH2NLA, MAP3K14, FADS1, IFIT2, PVR, NOTCH2, HNRNPA1, GNPDA1, XRCC2, MYOCD, PRELID1, CEACAM1, UHRF2, DACH1, NEK11, NELL1, TRIM5,
ACTR1A, XPR1, AMELY, NCOA2, ARHGAP24, CABLES1, CETP, CEP63, AMELX, IPO8, PPP1R26, USP7, MIR100, CTSG, HSD17B4, BARHL1, RNF17, MYCN, COQ4, VAMP7, P4HA1, TNFAIP3, PARP3, PACSIN3, GOLPH3L,
ATP2B1, DHRSX, LOXL2, SOS1, ELF4, SREBF1, CLEC2D, ADGRG1, FOXR1, PEF1, UBA5, HHIPL2, FERMT2, XAF1, COQ6, LAMA5, PSMD10, COL10A1, EPC2, CHGA, DDB2, MMP26, STN1, TIMM44, TPR,
E2F3, MGST1, DKK2, AMBN, KIF25, SLC10A7, TK1, TMPO, PID1, CASP8AP2, BRCA1, KIF2C, TENM2, CA2, SLC10A5, TUBG2, DKK3, WDR45, PIH1D1, CYP27B1, ACVR2B, ZRANB2, GCA, PLXDC1, ETF1,
GC, MIR192, CCND2, MTA2, NNAT, RBBP6, POSTN, RPL7A, CNTLN, BCL3, METAP2, ROS1, RPLP1, TRPM7, TRMU, MDC1, SH2D3C, WFDC1, CDKN2B, ZBTB7A, SHARPIN, RHAG, RXRA, NAP1L4, SUCLG2,
SMARCA4, DGCR8, RNF25, DSP, PHB1, SFRP2, EPS15, DLX5, PRAME, HIPK2, HLTF, VAMP8, PDE1C, SCUBE3, PI4KA, NAB1, BCL2L13, MRFAP1, MACC1, SLAMF6, NEK2, CAPN5, DET1, EMD, RAMP1,
GBP2, CSAG1, LYRM1, CDT1, IFT38, MDK, JAM3, MAP3K2, TLK1, MMP25, CTNNB1, NR4A3, KRT75, FBLN1, CD53, KCNMB3, TBX22, DGUOK, STYK1, ARID5B, ARHGEF2, NDN, ATG14, THRAP3, GPC5,
CDKN2C, PI4KB, MYBPH, ULK1, MAGOH, TRPV4, PLET1, EYA3, PDLIM5, GPR78, EMILIN1, EIF4H, SRF, CDK7, NUDT21, DAZAP2, TDP1, BAG6, MAD1L1, STAU1, PLCD1, TMEM11, IRF8, SUMO1, MAGOHB,
XYLT2, E2F6, PIAS2, MPEG1, ATP1B4, TLCD3A, ARPC5L, PRAF2, NFIX, TNS1, EXOSC8, ARIH2, NT5C2, GRIN2D, TRIM28, GRB2, TBX5, TP53BP2, IGLV2-8, INHBE, CDK9, NKX6-2, GPR15, LRCH1, NELFA,
RING1, NPM1, GEMIN5, IL15, PPRC1, SH2D4B, MIR214, GHSR, ABCB5, UTS2R, HNRNPD, KDR, MEPE, EIF4EBP3, EXT2, SCYL1, DPYSL3, KHDRBS3, ARG2, CXCL14, FCF1, EFNA5, MRPS7, NR4A2, BOC,
ZNF629, ZNF763, ZNF501, MRGBP, PIDD1, TGFBR2, HYAL3, PLEKHG6, CDH11, PDGFRA, ZNF569, ING1, TDP2, UTS2, KMT5C, KLF10, MAZ, ING4, GRM8, AARS1, STK24, CBX8, SMARCB1, F9, PAFAH1B2,
PCDH7, BUB1, ZNF44, RGCC, IRS2, ARRB1, KIF11, ATP2A2, NR4A1, SLC49A4, KISS1, EEF1A1, CSPG4, XAB2, ARHGEF10, DDB1, PDZK1IP1, EIF3M, GRIA4, ARHGEF3, HIC1, XBP1, ZNF436, KCNMA1, BCL6B,
HDAC5, GRN, LIMA1, RPIA, DVL2, WNT2, PRC1, MICA, HNRNPA2B1, U2AF2, PAK5, CARM1, SERTAD3, CADPS2, HS6ST3, EXT1, REST, ELAVL4, GMPR2, RASSF1, DES, SUOX, WIF1, DESI2, TAF15,
GPR162, OSTN, UFM1, KCNA3, XRCC1, XPO4, ORC3, ZNF77, VIPR2, GMNN, BCOR, KMT5B, CA6, ENG, S100A11, VIP, COL14A1, KCNMB4, PAM, AHCY, GJA3, TMC6, IHH, LAYN, CALCRL,
NME6, UBA3, TXN2, CPEB1, SET, CIRBP, ETV5, NACC1, PRDM5, BTK, PTN, CSAG3, CSAG2, GDF10, GCNT4, ELAVL2, BDKRB1, FOXO1, NEK3, ARMC10, KCNIP4, BAG5, KDM4B, FOXM1, GLYCTK,
RPH3A, SFMBT1, NLRP7, CYP4V2, MB, PTPRN, BCLAF1, KHSRP, MYCL, NHERF1, RNF31, COL19A1, ESD, LRATD2, MMP15, LRIG1, BRCA2, ATXN2, SETBP1, SLC28A2, SMARCA5, CELF1, CPEB4, BRD3, PIF1,
HYAL4, CT45A1, PIK3CA, SERPIND1, PTPA, SLC5A5, SCN3B, LDHA, GPC1, ATRX, SERBP1, MUL1, TSPAN2, IFNA2, TCF12, PACS1, PPP1R12A, STEAP1, ANGPTL1, TNFSF9, XRCC3, TNIK, PRIMA1, CDK19, XPO1,
BIRC6, CRYZ, PITPNM1, HNRNPA3, PHLDA1, GCNT1, NSMCE2, TAPBP, TOPORS, EIF4A3, SLC29A3, ADRA2C, KMT2A, STK26, MAP1B, IL10RA, GCNT2, HSD11B1, EIF4B, HNRNPL, PIR, EIF4A1, RPL30, LIMK1, UBASH3B,
XPC, CHGB, ZBTB18, PQBP1, MUC15, DDX39A, LSM1, ZSCAN4, PCSK6, RACK1, CKM, ARHGDIA, MAP3K7, METAP1, PRPS2, ELN, SGCG, ART3, ATE1, CREM, SLC10A1, SLC7A5, HSD17B6, ASPN, RAB3GAP1,
SERTAD1, CUL2, ZEB2, YWHAG, TGFA, MIR186, SLC35B2, DVL1, MAEL, PUM2, EDAR, HINT1, NCR1, PPIF, CBX2, CDK14, MAEA, ELOC, PUM1, ACR, EIF3F, COQ7, HDGF, HIVEP2, DERL1,
PDE4C, MSI2, UFD1, FIS1, DDX1, CAMKV, KLK4, NOTCH3, PMAIP1, BNIP3, PARVA, CAPN7, MTERF1, WIPI1, PDE8A, AHSA1, UBQLN2, MIR21, STX7, NOL9, TFAP2B, COQ2, CTNNA3, ADAMTS20, HSD3B2,
ADA, TNFAIP2, ZFX, MIR22, PRF1, PDSS2, SGPL1, SFTPA1, STX3, ITGAE, ITM2A, PYY, CORIN, DAG1, NME3, NME4, DNASE2, TRPM6, MCM7, SPINT1, PDE7A, BDKRB2, ADARB1, PYGO2, S100A1,
SPAG5, REEP5, MYF5, CTNNAL1, PLAGL1, LONP1, CAPN6, DHODH, SMG1, CTNNA2, AKR1C1, RENBP, TRAP1, CYC1, ADK, DNMT3A, TFE3, NOTCH4, TRAF3IP2, VEGFD, FADS2, SASH1, CETN1, PKLR, KREMEN1,
MORF4, CFLAR, MZF1, PEX14, LRP6, CD81, MUS81, IPO9, RNF34, NUAK2, DUS2, BCR, RCOR1, BCL11B, HES1, CCKAR, RASIP1, SCN3A, RASSF6, USF2, TRIB1, NCOA1, SV2C, HMBS, PAF1,
APBB2, RALBP1, PSMC5, PKM, SLCO4A1, STC1, MYL2, SSTR3, MIRLET7E, CYP2J2, ARHGEF1, SSR2, B4GALNT1, CCK, KDM3A, SLCO1C1, SULT2B1, CUL4B, CHAD, ADRA1D, SLC67A1, SULT1A3, SMARCE1, TPP2, LGALS3BP,
CARMIL1, TTC39A, TNIP1, KIF1A, FER, APP, CSN2, MTX2, PYGB, COL9A1, UAP1, PYGL, CCR4, SRSF2, GSS, PYGM, IDH1, DNASE1L3, ABHD6
